Joubert syndrome 3
Danio rerio, Alliance of Genome Resources disease annotations

A Joubert syndrome that has material basis in homozygous mutation in the AHI1 gene on chromosome 6q23.3.

Identifier: DOID:0110998
Synonyms: AHI1-RELATED CONDITION; JBTS3
Parent terms: is a Joubert syndrome; is a ocular motility disease; is a Muscle Hypotonia
Evidence codes: IEA electronic annotation

Associated genes (1):
- ahi1 (Abelson helper integration site 1): implicated via orthology, IEA based on AHI1 (Hsa), Ahi1 (Mmu)
